Organism: Homo sapiens
Source: Enrichr
Each entry lists genes annotated to a Gene Ontology molecular function.

LPCAT1, LPCAT2, LPCAT3, LPCAT4, MBOAT2, PRDX6, TAFAZZIN (1-Acylglycerophosphocholine O-acyltransferase Activity (GO:0047184))
LCAT, PAFAH1B2, PAFAH1B3, PAFAH2, PLA2G10, PLA2G6, PLA2G7 (1-Alkyl-2-Acetylglycerophosphocholine Esterase Activity (GO:0003847))
IDH1, IDH2, IDH3A, IDH3B, IDH3G (Isocitrate Dehydrogenase [NAD(P)+] Activity (GO:0004448))
CCKBR, PIK3R1, PIK3R2, PIK3R3, PIK3R5, PIK3R6 (1-Phosphatidylinositol-3-Kinase Regulator Activity (GO:0046935))
IPMK, PIK3C2A, PIK3CA, PIK3CB, PIK3CD, PIK3CG, PIK3R6 (1-Phosphatidylinositol-4,5-Bisphosphate 3-Kinase Activity (GO:0046934))
PIK3C2A, PIK3C2B, PIK3C2G, PIK3CA, PIK3CB, PIK3CD, PIK3CG (1-Phosphatidylinositol-4-Phosphate 3-Kinase Activity (GO:0035005))
EHHADH, HADH, HADHA, HADHB, HSD17B10 ((3S)-3-hydroxyacyl-CoA Dehydrogenase (NAD+) Activity (GO:0003857))
CDYL, EHHADH, HACD1, HACD2, HACD3, HACD4, HSD17B4, HTD2 (3-hydroxyacyl-CoA Dehydratase Activity (GO:0018812))
AFG2A, AFG2B, CINP, GTPBP4, NVL, TMA16, ZNF593, ZNF622 (Preribosome Binding (GO:1990275))
IL17RA, IL17RB, IL17RC, IL17RD, IL17RE, IL17REL, IL27RA, IL6ST (Interleukin-17 Receptor Activity (GO:0030368))
AQR, DHX38, DHX40, DHX9, SKIC2, SUPV3L1, YTHDC2 (3'-5' RNA Helicase Activity (GO:0034458))
ANO1, MFSD8, SLC26A4, SLC5A5, SLC5A6, SLC5A8 (Iodide Transmembrane Transporter Activity (GO:0015111))
DNA2, EXO1, FAN1, FEN1, GEN1, MGME1, SLX1A (5'-Flap Endonuclease Activity (GO:0017108))
DLG4, NRXN1, NRXN2, NRXN3, SNTG2 (Neuroligin Family Protein Binding (GO:0097109))
ALPL, DXO, ENPP1, ENPP3, NUDT1, NUDT13, PHOSPHO1 (Hydrolase Activity, Acting on Acid Anhydrides, in Phosphorus-Containing Anhydrides (GO:0016818))
CCDC51, P2RX1, P2RX2, P2RX3, P2RX4, P2RX5, P2RX6, P2RX7 (ATP-gated Ion Channel Activity (GO:0035381))
DUSP10, DUSP16, MAP2K4, MAPK14, NFATC1, PRMT1 (Mitogen-activated Protein Kinase P38 Binding (GO:0048273))
RSF1, SMARCA1, SMARCA2, SMARCA4, SMARCA5, SMARCAD1 (Histone Octamer Slider Activity (GO:0140751))
CPT1A, CPT1B, CPT1C, CPT2, LRAT (O-palmitoyltransferase Activity (GO:0016416))
ABCC1, ABCC10, ABCC11, ABCC2, ABCC3, ABCC4, ABCC6 (ABC-type Glutathione S-conjugate Transporter Activity (GO:0015431))
ADPRM, NUDT14, NUDT5, NUDT6, NUDT9, TRPM2 (ADP-ribose Diphosphatase Activity (GO:0047631))
B4GALT1, B4GALT2, B4GALT3, B4GALT4, B4GALT7 (Beta-N-acetylglucosaminylglycopeptide Beta-1,4-Galactosyltransferase Activity (GO:0003831))
SLC25A31, SLC25A4, SLC25A5, SLC25A6, SLC35B1 (ATP:ADP Antiporter Activity (GO:0005471))
ACAA2, ACAT1, ACAT2, HADHA, HADHB (Acetyl-CoA C-acetyltransferase Activity (GO:0003985))
ACAA1, ACAA2, ACAT1, ACAT2, HADHA, HADHB, SCP2 (Acetyl-CoA C-acyltransferase Activity (GO:0003988))
EME1, GEN1, MUS81, RAD51C, SLX1A, TEFM, XRCC3 (Crossover Junction DNA Endonuclease Activity (GO:0008821))
ACHE, CHRM3, CHRNA1, CHRNA3, CHRNA4, CHRNA7, CHRNB1, CHRNB2 (Acetylcholine Binding (GO:0042166))
LY6E, LY6G6D, LY6H, LY6S, LYNX1, LYPD1, LYPD6, SLURP2 (Acetylcholine Receptor Inhibitor Activity (GO:0030550))
CD1A, CD1B, CD1C, CD1D, CD1E (Exogenous Lipid Antigen Binding (GO:0030884))
ACP1, ACP2, ACP3, ACP4, ACP5, MDP1, MINPP1 (Acid Phosphatase Activity (GO:0003993))
FLT1, FLT3, FLT4, KDR, NRP1, NRP2, PDGFRA (Vascular Endothelial Growth Factor Receptor Activity (GO:0005021))
HBB, HBD, HBE1, HBG1, HBG2 (Hemoglobin Alpha Binding (GO:0031721))
ABCG2, RTBDN, SLC22A14, SLC52A1, SLC52A2, SLC52A3 (Riboflavin Transmembrane Transporter Activity (GO:0032217))
ACVR1, ACVR1B, ACVR1C, ACVR2A, ACVRL1, TGFBR1, TGFBR2 (Activin Receptor Activity, Type I (GO:0016361))
ALOX5AP, GPR31, PPARG, S100A8, S100A9, STX3, TMEM175 (Arachidonate Binding (GO:0050544))
ALOX5AP, GPR31, PPARG, S100A8, S100A9, STX3, TMEM175 (Icosatetraenoic Acid Binding (GO:0050543))
CASP8AP2, GCNA, RNF111, RNF4, SIMC1 (SUMO Polymer Binding (GO:0032184))
NPY1R, NPY2R, NPY4R, NPY4R2, NPY5R (Neuropeptide Y Receptor Activity (GO:0004983))
GAA, GANC, MGAM, MGAM2, SI (Alpha-1,4-glucosidase Activity (GO:0004558))
SLC25A4, SLC25A5, SLC29A1, SLC29A2, SLC43A3 (Adenine Transmembrane Transporter Activity (GO:0015207))

Collection: GO Molecular Function 2026
